# hsa-miR-644a

Organism: Homo sapiens
Source: Harmonizome dataset MiRTarBase microRNA Targets
Set type: microRNA
Association: target gene-microRNA associations from low-throughput or high-throughput microRNA targeting studies
Measurement: association by data aggregation

microRNA 644a. microRNAs (miRNAs) are short (20-24 nt) non-coding RNAs that are involved in post-transcriptional regulation of gene expression in multicellular organisms by affecting both the stability and translation of mRNAs. miRNAs are transcribed by RNA polymerase II as part of capped and polyadenylated primary transcripts (pri-miRNAs) that can be either protein-coding or non-coding. The primary transcript is cleaved by the Drosha ribonuclease III enzyme to produce an approximately 70-nt stem-loop precursor miRNA (pre-miRNA), which is further cleaved by the cytoplasmic Dicer ribonuclease to generate the mature miRNA and antisense miRNA star (miRNA*) products. The mature miRNA is incorporated into a RNA-induced silencing complex (RISC), which recognizes target mRNAs through imperfect base pairing with the miRNA and most commonly results in translational inhibition or destabilization of the target mRNA. The RefSeq represents the predicted microRNA stem-loop. [provided by RefSeq, Sep 2009] (NCBI Entrez Gene Database, 693229)

Genes (2):
- ACTB (actin beta)
- GAPDH (glyceraldehyde-3-phosphate dehydrogenase)

Link: http://mirtarbase.mbc.nctu.edu.tw/php/detail.php?mirtid=MIRT007162
